BISPECIFIC ANTIBODY
Homo sapiens, DGIdb

Targets (6):
- TG (thyroglobulin): NCI
- CTLA4 (cytotoxic T-lymphocyte associated protein 4): NCI
- CD28 (CD28 molecule): NCI
- FAS (Fas cell surface death receptor): NCI
- KLK3 (kallikrein related peptidase 3): NCI
- CD40LG (CD40 ligand): NCI
